Organism: Mus musculus
Source: CellMarker 2.0
Tissue: Spinal cord
Condition: normal

Marker genes (2):
- Etv4 (ets variant 4): reported as Pea3; review (PMID 35315772)
- Pou3f1 (POU domain, class 3, transcription factor 1): reported as Scip; review (PMID 35315772)

Cell type: motor neuron pool, Spinal cord
Papers: Control of spinal motor neuron terminal differentiation through sustained Hoxc8 gene activity. eLife 2022 (PMID 35315772)
